Heliconius melpomene: curated Gene Ontology annotations
Source: UniProt-GOA
Evidence codes: ISS sequence or structural similarity

cytoplasm (cellular component, GO:0005737)
- cort (Protein cortex): located in, ISS
